# FYPO:0010004

Organism: Schizosaccharomyces pombe
Source: PomBase single-locus phenotype annotations

Genes whose perturbation gives this phenotype (4):
- any1 (arrestin-related substrate adaptor Any1): any1+ (wild_type, Overexpression, microscopy) PMID:23813957
- pub1 (HECT-type ubiquitin-protein ligase E3 Pub1): pub1+ (wild_type, Overexpression, microscopy) PMID:23813957
- rhb1 (Rheb GTPase Rhb1): rhb1-V17A (amino_acid_mutation, Not assayed or wild type, microscopy) PMID:23813957
- tsc2 (Rheb GAP, tuberin Tsc2): tsc2delta (deletion, microscopy) PMID:23813957

Identifier: FYPO:0010004
